Organism: Canis lupus familiaris
Source: Gene Ontology annotations
Aspect: biological process
Evidence codes: ISS sequence or structural similarity

Genes annotated directly (1):
- SOX9 (SRY-box transcription factor 9): involved in, ISS

Further genes annotated to more specific terms (5):
- NRL (neural retina leucine zipper)
- RP1 (RP1 axonemal microtubule associated)
- RPGRIP1 (RPGR interacting protein 1)
- RPGRIP1L (RPGRIP1 like)
- SAMD7 (sterile alpha motif domain containing 7)

GO term: retinal rod cell differentiation
The process in which a relatively unspecialized cell acquires the specialized features of a retinal rod cell.
Identifier: GO:0060221
Parent terms: is a camera-type eye photoreceptor cell differentiation
Child terms with annotated genes: retinal rod cell development (5)
